Organism: Canis lupus familiaris
Source: Gene Ontology annotations
Aspect: cellular component
Evidence codes: IEA electronic annotation

Genes annotated directly (2):
- DAB2IP (DAB2 interacting protein): part of, IEA
- ERN1 (endoplasmic reticulum to nucleus signaling 1): part of, IEA

GO term: AIP1-IRE1 complex
A protein complex consisting of IRE1 (inositol-requiring enzyme-1) bound to AIP1 (ASK1-interacting protein 1/DAB2-interacting protein).
Identifier: GO:1990597
Synonyms: IRE1-DAB2IP complex
Parent terms: is a protein-containing complex
